# decreased number of Rad51 foci during cellular response to ionizing radiation

Organism: Schizosaccharomyces pombe
Source: PomBase single-locus phenotype annotations

A cell phenotype observed in the vegetative growth phase of the life cycle in which the number of sites at which the protein Rad51 accumulates is lower than normal during a cellular response to ionizing radiation.

Genes whose perturbation gives this phenotype (3):
- rad50 (DNA repair protein Rad50): rad50delta (deletion, microscopy) PMID:12861005; rad50delta (deletion, microscopy) PMID:12023299
- exo1 (exonuclease I Exo1): exo1delta (deletion, microscopy) PMID:12861005
- rad55 (DNA recombination mediator, RecA family ATPase Rad55/Rhp55): rad55delta (deletion, microscopy) PMID:12023299

Identifier: FYPO:0005388
Synonyms: decreased number of Rad51 foci during cellular response to ionizing radiation during vegetative growth; decreased number of Rad51 foci during cellular response to IR; reduced number of Rad51 foci during cellular response to ionizing radiation
Parent terms: is a abnormal cellular physical quality phenotype during vegetative growth
